Allograft rejection
Mus musculus, Enrichr library KEGG 2019 Mouse

Set type: genes taking part in a curated pathway
Resource: https://www.kegg.jp/

Genes (62):
Cd28 Cd40 Cd40lg Cd80 Cd86 Fasl Fas Gzmb H2-Aa H2-Ab1 H2-D1 H2-DMa H2-DMb1 H2-DMb2 H2-Ea H2-Eb1 H2-K1 H2-L H2-M1 H2-M10.1 H2-M10.2 H2-M10.3 H2-M10.4 H2-M10.5 H2-M10.6
H2-M11 H2-M2 H2-M3 H2-M5 H2-M9 H2-Oa H2-Ob H2-Q1 H2-Q10 H2-Q2 H2-Q4 H2-Q6 H2-Q7 H2-Q8 H2-Q9 H2-T10 H2-T11-ps H2-T13 H2-T18 H2-T22 H2-T23 H2-T24 H2-T25 H2-T27 H2-T3
H2-T5 H2-T7 Ifng Il10 Il12a Il12b Il2 Il4 Il5 LOC641025 Prf1 Tnf
